endothelial cell-cell adhesion
Bos taurus, Gene Ontology annotations

The attachment of an endothelial cell to another endothelial cell via adhesion molecules.

Identifier: GO:0071603
Parent terms: is a epithelial cell-cell adhesion
Aspect: biological process
Evidence codes: IDA direct assay; NAS non-traceable author statement

Genes annotated directly (2):
- JUP (junction plakoglobin): involved in, IDA PMID:3530498
- THBS1 (thrombospondin 1): involved in, NAS PMID:15094115

Complexes and other annotated entities (1):
- Thrombospondin 1 complex: involved in, NAS PMID:15094115
